Structure: ILshR
Species: Caenorhabditis elegans
Database: Alliance of Genome Resources curated wild-type expression
Description: Inner labial sheath
Identifier: WBbt:0004527
Parent terms: is a IL sheath cell; part of IL sensillum right; part of anterior ganglion (ant)

Genes expressed here (3):
- inx-13 (Innexin): (Nematoda Life Stage, in situ reporter) PMID:19621339
- nhr-67 (Nuclear hormone receptor family member nhr-67): (Nematoda Life Stage, in situ reporter) PMID:19641012
- ptr-10 (SSD domain-containing protein): (Nematoda Life Stage, in situ reporter) PMID:18508862
